Relations of Homo sapiens RPL10A in curated interaction databases, through Pathway Commons

RPL10A interacts with AAR2 (BioGRID) [PMID 28515276]; ABT1 (BioGRID) [PMID 33961781]; ACE2 (BioGRID) [PMID 36057605]; ACTA2 (BioGRID) [PMID 22939629]; ACTB (BioGRID) [PMID 21988832]; ACTC1 (BioGRID) [PMID 30890647]; ADARB1 (BioGRID) [PMID 33961781]; AGO2 (IntAct) [PMID 17932509]; AGR2 (BioGRID) [PMID 30575818]; ANLN (BioGRID) [PMID 31586073]; APP (IntAct/BioGRID) [PMID 25959826]; ARAF (BioGRID) [PMID 29777862]; ARIH2 (BioGRID) [PMID 31253590]; ATG13 (BioGRID) [PMID 35271311]; AURKB (BioGRID) [PMID 31586073]; BAG1 (BioGRID) [PMID 34428256]; BAP1 (BioGRID) [PMID 35446349]; BCAR1 (IntAct) [PMID 28007913]; BIRC3 (BioGRID) [PMID 30948266]; BMI1 (IntAct) [PMID 34316702]; BRCA1 (BioGRID) [PMID 26831064]; BRD4 (BioGRID) [PMID 31239290]; BRD7 (BioGRID) [PMID 30940648, 33961781]; BRIX1 (BioGRID) [PMID 26344197]; BTF3 (BioGRID) [PMID 33644029].
RPL10A interacts with BUD13 (BioGRID) [PMID 33961781]; C8orf33 (BioGRID) [PMID 33961781]; CAND1 (IntAct/BioGRID) [PMID 21145461]; CAPRIN1 (BioGRID) [PMID 35271311]; CAPZB (BioGRID) [PMID 35271311]; CASQ2 (IntAct/BioGRID) [PMID 30021884]; CCDC137 (BioGRID) [PMID 33961781]; CCDC140 (BioGRID) [PMID 33961781]; CCDC8 (BioGRID) [PMID 24711643]; CCNF (BioGRID) [PMID 33729478]; CDK2 (BioGRID) [PMID 21319273]; CDK5RAP3 (BioGRID) [PMID 20164180]; CDK7 (BioGRID) [PMID 36042349]; CDK9 (BioGRID) [PMID 26209609]; CENPQ (IntAct/BioGRID) [PMID 26496610]; CENPU (IntAct/BioGRID) [PMID 26496610]; CEP135 (IntAct) [PMID 35709258]; CEP250 (BioGRID) [PMID 23443559]; CEP63 (IntAct) [PMID 35709258]; CFTR (IntAct/BioGRID) [PMID 26618866, 29924966, 36012204]; CHD3 (BioGRID) [PMID 28977666]; CHD4 (BioGRID) [PMID 28977666]; CHMP4B (BioGRID) [PMID 31586073]; CHMP4C (BioGRID) [PMID 31586073]; CIT (BioGRID) [PMID 31586073].
RPL10A interacts with CMTR1 (BioGRID) [PMID 30320910]; CNBP (IntAct/BioGRID) [PMID 28514442, 33961781]; COL23A1 (IntAct/BioGRID) [PMID 30021884]; COPS5 (IntAct/BioGRID) [PMID 21145461]; COX15 (IntAct/BioGRID) [PMID 29128334]; CTBP1 (IntAct) [PMID 31041561]; CTCF (IntAct/BioGRID) [PMID 34591612, 35271311]; CTNNB1 (BioGRID) [PMID 27684187]; CUL1 (IntAct/BioGRID) [PMID 21145461]; CUL3 (IntAct/BioGRID) [PMID 21145461, 35563538]; CUL4A (IntAct/BioGRID) [PMID 21145461]; CUL5 (IntAct/BioGRID) [PMID 21145461]; CUL7 (BioGRID) [PMID 24711643]; CYLD (BioGRID) [PMID 27591049]; DCC (IntAct/BioGRID) [PMID 20434207]; DCPS (BioGRID) [PMID 29478914]; DDRGK1 (BioGRID) [PMID 32160526, 32807901]; DDX10 (BioGRID) [PMID 33961781]; DDX18 (BioGRID) [PMID 33961781]; DDX21 (BioGRID) [PMID 35271311]; DDX24 (BioGRID) [PMID 33961781]; DDX27 (BioGRID) [PMID 26186194, 33961781]; DDX31 (BioGRID) [PMID 33961781]; DDX50 (BioGRID) [PMID 33961781]; DDX51 (BioGRID) [PMID 33961781].
RPL10A interacts with DDX54 (BioGRID) [PMID 33961781]; DDX6 (BioGRID) [PMID 35271311]; DGCR8 (IntAct/BioGRID) [PMID 28514442]; DHX8 (BioGRID) [PMID 26186194]; DICER1 (BioGRID) [PMID 35831314]; DIMT1 (BioGRID) [PMID 27684187]; DLD (IntAct/BioGRID) [PMID 29128334]; DNAJC1 (BioGRID) [PMID 33957083]; DNAJC2 (BioGRID) [PMID 33957083]; DNAJC25 (BioGRID) [PMID 33957083]; DNAJC9 (BioGRID) [PMID 33957083]; DOT1L (BioGRID) [PMID 35850772]; DRG1 (BioGRID) [PMID 33957083, 35271311]; DUX4 (IntAct/BioGRID) [PMID 26816005]; DYRK1A (BioGRID) [PMID 30773093]; ECT2 (BioGRID) [PMID 31586073]; EEF1A1 (BioGRID) [PMID 22939629, 26344197]; EEF2 (BioGRID) [PMID 22939629]; EFTUD2 (BioGRID) [PMID 28515276]; EIF2S3 (BioGRID) [PMID 35271311]; EIF3B (BioGRID) [PMID 35271311]; EIF3E (IntAct/BioGRID) [PMID 26496610]; EIF5 (BioGRID) [PMID 35271311]; EIF5A (BioGRID) [PMID 29712776]; EIF6 (BioGRID) [PMID 35831314].
RPL10A interacts with EMC9 (BioGRID) [PMID 35271311]; ENY2 (BioGRID) [PMID 35271311]; ESR1 (IntAct/BioGRID) [PMID 21182205]; ESR2 (IntAct) [PMID 21182203]; EZH2 (BioGRID) [PMID 36517590]; FAM111A (BioGRID) [PMID 33961781]; FAM90A1 (IntAct) [PMID 35016035]; FANCD2 (BioGRID) [PMID 31180492]; FAU (IntAct) [PMID 25901680, 29143818]; FBL (IntAct/BioGRID) [PMID 29568061]; FBP1 (BioGRID) [PMID 32041737]; FBXO42 (BioGRID) [PMID 36129980]; FBXW7 (BioGRID) [PMID 33658012]; FN1 (IntAct/BioGRID) [PMID 19738201]; FOLR1 (BioGRID) [PMID 34185411]; FTSJ3 (BioGRID) [PMID 33961781]; FYTTD1 (IntAct/BioGRID) [PMID 26186194, 28514442, 33961781]; FZR1 (BioGRID) [PMID 33306668]; G3BP1 (IntAct) [PMID 34901782]; G3BP2 (BioGRID) [PMID 35271311]; GABARAP (IntAct) [PMID 20562859]; GABARAPL1 (IntAct) [PMID 20562859]; GABARAPL2 (IntAct) [PMID 20562859]; GLYR1 (BioGRID) [PMID 33961781]; GPATCH4 (IntAct/BioGRID) [PMID 28514442].
RPL10A interacts with GRSF1 (BioGRID) [PMID 32877691]; GRWD1 (BioGRID) [PMID 29991511]; GSPT1 (BioGRID) [PMID 35271311]; GTPBP10 (BioGRID) [PMID 33961781]; GTPBP4 (BioGRID) [PMID 26186194, 33961781]; GZF1 (BioGRID) [PMID 26186194]; H1-1 (BioGRID) [PMID 26186194]; H1-4 (IntAct/BioGRID) [PMID 28514442, 33961781]; H1-5 (BioGRID) [PMID 33961781]; H1-6 (IntAct/BioGRID) [PMID 28514442]; H2BC18 (IntAct/BioGRID) [PMID 26186194, 28514442, 33961781]; H3C1 (IntAct/BioGRID) [PMID 29568061]; H3C10 (IntAct/BioGRID) [PMID 29568061]; H3C11 (IntAct/BioGRID) [PMID 29568061]; H3C12 (IntAct/BioGRID) [PMID 29568061]; H3C2 (IntAct/BioGRID) [PMID 29568061]; H3C3 (IntAct/BioGRID) [PMID 29568061]; H3C4 (IntAct/BioGRID) [PMID 29568061]; H3C6 (IntAct/BioGRID) [PMID 29568061]; H3C7 (IntAct/BioGRID) [PMID 29568061]; H3C8 (IntAct/BioGRID) [PMID 29568061]; H4C1 (BioGRID) [PMID 30804502]; H4C11 (BioGRID) [PMID 30804502]; H4C12 (BioGRID) [PMID 30804502]; H4C13 (BioGRID) [PMID 30804502].
RPL10A interacts with H4C14 (BioGRID) [PMID 30804502]; H4C15 (BioGRID) [PMID 30804502]; H4C16 (BioGRID) [PMID 30804502]; H4C2 (BioGRID) [PMID 30804502]; H4C3 (BioGRID) [PMID 30804502]; H4C4 (BioGRID) [PMID 30804502]; H4C5 (BioGRID) [PMID 30804502]; H4C6 (BioGRID) [PMID 30804502]; H4C8 (BioGRID) [PMID 30804502]; H4C9 (BioGRID) [PMID 30804502]; HDAC5 (BioGRID) [PMID 21081666]; HDAC6 (BioGRID) [PMID 35676659]; HERC5 (BioGRID) [PMID 33961781]; HEXIM1 (BioGRID) [PMID 29845934]; HMGB1 (IntAct/BioGRID) [PMID 29721183]; HMGB2 (BioGRID) [PMID 35271311]; HNRNPM (BioGRID) [PMID 22939629]; HNRNPU (IntAct/BioGRID) [PMID 26496610]; HSD17B10 (IntAct/BioGRID) [PMID 29128334]; HSF1 (BioGRID) [PMID 36339263]; HSP90AB1 (BioGRID) [PMID 22939629]; HSPA1A (BioGRID) [PMID 32687490]; HSPA1B (BioGRID) [PMID 32687490]; HSPA5 (BioGRID) [PMID 36042349]; HSPA7 (BioGRID) [PMID 32687490].
RPL10A interacts with HSPA8 (BioGRID) [PMID 32687490]; HTRA4 (IntAct/BioGRID) [PMID 31470122]; HUWE1 (BioGRID) [PMID 25147182]; IFI16 (BioGRID) [PMID 31665637]; IGF2BP3 (BioGRID) [PMID 35031058]; ILF2 (BioGRID) [PMID 22939629, 26186194]; ILF3 (BioGRID) [PMID 22939629, 29395067, 35271311]; ITFG1 (BioGRID) [PMID 25437307]; ITGA4 (BioGRID) [PMID 22623428]; JUN (IntAct) [PMID 25609649]; JUP (BioGRID) [PMID 27684187]; KIF14 (BioGRID) [PMID 31586073]; KIF20A (BioGRID) [PMID 31586073]; KIF23 (BioGRID) [PMID 31586073]; KLF4 (IntAct/BioGRID) [PMID 35140242]; KMT5A (IntAct/BioGRID) [PMID 24981860]; KNOP1 (IntAct/BioGRID) [PMID 28514442]; L1TD1 (IntAct) [PMID 25702638]; LARP7 (BioGRID) [PMID 26725010, 29845934]; LIN28A (IntAct/BioGRID) [PMID 33961781, 34816099]; LRRC59 (BioGRID) [PMID 32788342]; LRRK2 (IntAct) [PMID 24725412, 31046837]; LYAR (BioGRID) [PMID 33961781]; MAGEB10 (IntAct/BioGRID) [PMID 28514442, 33961781]; MAGEB2 (BioGRID) [PMID 33961781].
RPL10A interacts with MAP3K1 (IntAct) [PMID 14743216]; MAP3K14 (IntAct/BioGRID) [PMID 14743216, 31980649]; MAP7D1 (BioGRID) [PMID 33961781]; MAP9 (IntAct/BioGRID) [PMID 30021884]; MAPRE1 (BioGRID) [PMID 35271311]; MAPT (IntAct) [PMID 26269332, 35063084]; MATR3 (BioGRID) [PMID 29511296]; MCM2 (BioGRID) [PMID 25963833]; MDM2 (IntAct/BioGRID) [PMID 26186194, 28514442, 33961781]; MECP2 (IntAct/BioGRID) [PMID 28514442]; MEIKIN (IntAct/BioGRID) [PMID 30021884]; MEN1 (BioGRID) [PMID 35850772]; MEPCE (BioGRID) [PMID 29845934]; METAP2 (BioGRID) [PMID 35271311]; MICALL2 (BioGRID) [PMID 36307841]; MKI67 (IntAct/BioGRID) [PMID 26949251]; MOV10 (BioGRID) [PMID 35831314]; MRTO4 (BioGRID) [PMID 26344197]; MSX2 (BioGRID) [PMID 35356984]; MTDH (IntAct/BioGRID) [PMID 34591612]; MTF1 (BioGRID) [PMID 28416769]; MYBBP1A (BioGRID) [PMID 33961781]; MYC (BioGRID) [PMID 29467282, 35013218, 36424410]; MYCN (BioGRID) [PMID 35013218]; NAA40 (BioGRID) [PMID 33916271].
RPL10A interacts with NAP1L1 (BioGRID) [PMID 22939629]; NBEAL2 (IntAct) [PMID 29187380]; NCAPH (BioGRID) [PMID 35271311]; NCK1 (IntAct/BioGRID) [PMID 31980649]; NCL (BioGRID) [PMID 33961781]; NEDD8 (IntAct) [PMID 18274552]; NEIL1 (BioGRID) [PMID 33961781]; NEK4 (IntAct/BioGRID) [PMID 25798074]; NFX1 (BioGRID) [PMID 31059266]; NIFK (BioGRID) [PMID 33961781]; NIP7 (BioGRID) [PMID 33961781]; NOC2L (BioGRID) [PMID 33961781]; NOC3L (BioGRID) [PMID 33961781]; NOL8 (IntAct/BioGRID) [PMID 26186194, 28514442, 33961781]; NOP2 (BioGRID) [PMID 26186194]; NOP53 (IntAct/BioGRID) [PMID 28514442]; NOP56 (IntAct/BioGRID) [PMID 12777385, 26496610]; NPM1 (IntAct/BioGRID) [PMID 26186194, 26496610, 28514442, 33961781]; NPM3 (BioGRID) [PMID 33961781]; NR2C2 (BioGRID) [PMID 30463901]; NSA2 (BioGRID) [PMID 33961781]; NTRK1 (BioGRID) [PMID 25921289]; OBSL1 (BioGRID) [PMID 24711643]; OGT (BioGRID) [PMID 32994395]; OTUD6B (BioGRID) [PMID 36059274].
RPL10A interacts with PABPC1 (BioGRID) [PMID 26344197]; PAGE4 (BioGRID) [PMID 32698014]; PAK1IP1 (BioGRID) [PMID 33961781]; PAK4 (IntAct) [PMID 29100370]; PAN2 (BioGRID) [PMID 23398456]; PBRM1 (BioGRID) [PMID 33961781]; PCDH11X (IntAct/BioGRID) [PMID 30021884]; PDHA1 (IntAct/BioGRID) [PMID 29128334]; PDZD8 (BioGRID) [PMID 35271311]; PHB1 (BioGRID) [PMID 27025967]; PIH1D1 (BioGRID) [PMID 28515276]; PIK3R6 (IntAct/BioGRID) [PMID 30021884]; PLEKHA4 (BioGRID) [PMID 31091453]; POC5 (IntAct) [PMID 35709258]; POLR1A (BioGRID) [PMID 26344197]; PPAN (BioGRID) [PMID 33961781]; PPARG (BioGRID) [PMID 30699358]; PPP1CC (IntAct/BioGRID) [PMID 28330616, 30344098]; PPT1 (BioGRID) [PMID 26217791]; PRC1 (BioGRID) [PMID 31586073]; PRDM5 (IntAct/BioGRID) [PMID 28514442]; PRKAB2 (IntAct) [PMID 24625528]; PRKN (BioGRID) [PMID 32929329, 35256949, 35509820]; PRKRA (BioGRID) [PMID 33961781]; PRMT1 (BioGRID) [PMID 34728620].
RPL10A interacts with PRMT5 (BioGRID) [PMID 35831314]; PRPF8 (BioGRID) [PMID 28515276]; PRR11 (BioGRID) [PMID 26186194]; PSMB1 (BioGRID) [PMID 22939629]; PSPC1 (BioGRID) [PMID 35271311]; PTEN (BioGRID) [PMID 26561776, 31685992]; PTPN6 (BioGRID) [PMID 28675297]; PUM3 (IntAct/BioGRID) [PMID 28514442]; RACK1 (IntAct/BioGRID) [PMID 25901680, 29143818, 35271311]; RAD18 (BioGRID) [PMID 22939629]; RANBP9 (BioGRID) [PMID 35833506]; RARA (BioGRID) [PMID 26186194, 26496610, 28514442, 33961781]; RB1CC1 (BioGRID) [PMID 34226595]; RBM34 (IntAct/BioGRID) [PMID 28514442, 33961781]; RBM39 (BioGRID) [PMID 28302793, 35271311]; RBM42 (BioGRID) [PMID 35271311]; RBM4B (IntAct/BioGRID) [PMID 28514442]; RBM8A (BioGRID) [PMID 35271311]; RBX1 (BioGRID) [PMID 30349055]; RC3H1 (BioGRID) [PMID 30209976]; RC3H2 (BioGRID) [PMID 30209976]; RCHY1 (BioGRID) [PMID 34091597]; RECQL4 (BioGRID) [PMID 29229926]; REST (BioGRID) [PMID 27976729]; REXO4 (BioGRID) [PMID 33961781].
RPL10A interacts with RGS17 (IntAct/BioGRID) [PMID 25416956, 32296183]; RIOK1 (BioGRID) [PMID 21081503]; RNF113A (BioGRID) [PMID 35819319]; RNF144A (BioGRID) [PMID 29212245]; RNF2 (BioGRID) [PMID 24457600]; RNF4 (BioGRID) [PMID 29180619]; RNPS1 (BioGRID) [PMID 26344197]; RPF1 (BioGRID) [PMID 33961781]; RPL10 (IntAct/BioGRID) [PMID 26344197, 26496610]; RPL10L (IntAct/BioGRID) [PMID 22939629, 25901680, 26344197, 29143818]; RPL11 (IntAct/BioGRID) [PMID 22939629, 25901680, 26344197, 29143818, 30021884, 33961781 and 2 more]; RPL12 (BioGRID) [PMID 22939629, 26344197, 35831314]; RPL13 (IntAct/BioGRID) [PMID 22939629, 25901680, 26344197, 29143818, 33961781, 35831314]; RPL13A (IntAct/BioGRID) [PMID 25901680, 26344197, 29143818, 33961781]; RPL14 (IntAct/BioGRID) [PMID 22939629, 25901680, 26344197, 29143818, 33961781]; RPL15 (IntAct/BioGRID) [PMID 22939629, 25901680, 26344197, 29143818, 35271311]; RPL17 (IntAct/BioGRID) [PMID 22939629, 25901680, 29143818, 33961781, 35831314]; RPL18 (IntAct/BioGRID) [PMID 22939629, 25901680, 26344197, 28514442, 29143818]; RPL18A (IntAct/BioGRID) [PMID 22939629, 25901680, 26344197, 28514442, 29143818]; RPL19 (IntAct/BioGRID) [PMID 22939629, 25901680, 26344197, 29143818, 35271311]; RPL21 (IntAct/BioGRID) [PMID 22939629, 25901680, 26344197, 29143818]; RPL22 (IntAct/BioGRID) [PMID 22939629, 25901680, 26344197, 29143818, 35831314]; RPL23 (IntAct/BioGRID) [PMID 22939629, 25901680, 26344197, 29143818, 35831314]; RPL23A (IntAct/BioGRID) [PMID 22939629, 25901680, 26344197, 29143818, 35831314]; RPL24 (IntAct/BioGRID) [PMID 22939629, 25901680, 26344197, 29143818, 35831314].
RPL10A interacts with RPL26 (IntAct) [PMID 25901680, 29143818]; RPL26L1 (IntAct/BioGRID) [PMID 26186194, 26344197, 28514442, 33961781]; RPL27 (IntAct/BioGRID) [PMID 25901680, 26344197, 29143818, 35831314]; RPL27A (IntAct/BioGRID) [PMID 25901680, 26344197, 29143818]; RPL28 (IntAct) [PMID 25901680, 29143818]; RPL29 (IntAct/BioGRID) [PMID 22939629, 25901680, 29143818, 35831314]; RPL3 (IntAct/BioGRID) [PMID 22939629, 25901680, 26344197, 29143818, 33961781]; RPL30 (IntAct/BioGRID) [PMID 22939629, 25901680, 26344197, 28514442, 29143818, 33961781 and 1 more]; RPL31 (IntAct/BioGRID) [PMID 22939629, 25901680, 26344197, 29143818, 35831314]; RPL32 (IntAct/BioGRID) [PMID 22939629, 25901680, 29143818]; RPL34 (IntAct/BioGRID) [PMID 25901680, 26344197, 29143818]; RPL35 (IntAct/BioGRID) [PMID 25901680, 26344197, 29143818, 33961781]; RPL35A (IntAct/BioGRID) [PMID 25901680, 26344197, 29143818]; RPL36 (IntAct/BioGRID) [PMID 24981860, 25901680, 26344197, 29143818, 33961781]; RPL36A (IntAct) [PMID 25901680, 29143818]; RPL36AL (IntAct/BioGRID) [PMID 26186194, 28514442, 33961781]; RPL37 (IntAct/BioGRID) [PMID 25901680, 29143818, 35831314]; RPL37A (IntAct/BioGRID) [PMID 22939629, 25901680, 26344197, 28514442, 29143818, 33961781]; RPL38 (IntAct/BioGRID) [PMID 25901680, 26344197, 29143818, 35831314]; RPL39 (IntAct) [PMID 25901680, 29143818]; RPL4 (IntAct/BioGRID) [PMID 22939629, 25901680, 26344197, 29143818, 33961781, 35271311 and 1 more]; RPL41 (IntAct) [PMID 25901680, 29143818]; RPL5 (IntAct/BioGRID) [PMID 22939629, 25901680, 26344197, 29143818, 35271311, 35831314]; RPL6 (IntAct/BioGRID) [PMID 22939629, 25901680, 26344197, 29143818, 35831314]; RPL7 (IntAct/BioGRID) [PMID 22939629, 25901680, 26344197, 29143818].
RPL10A interacts with RPL7A (IntAct/BioGRID) [PMID 22939629, 25901680, 26344197, 29143818, 33961781, 35831314]; RPL8 (IntAct/BioGRID) [PMID 22939629, 25901680, 26344197, 29143818]; RPL9 (IntAct/BioGRID) [PMID 22939629, 25901680, 26344197, 29143818]; RPL9P7 (IntAct/BioGRID) [PMID 22939629, 25901680, 26344197, 29143818]; RPL9P8 (IntAct/BioGRID) [PMID 22939629, 25901680, 26344197, 29143818]; RPLP0 (BioGRID) [PMID 22939629, 26344197, 33961781, 35831314]; RPLP0P6 (BioGRID) [PMID 22939629]; RPLP1 (BioGRID) [PMID 26344197, 35831314]; RPLP2 (BioGRID) [PMID 26344197, 35831314]; RPS10 (IntAct/BioGRID) [PMID 25901680, 26344197, 29143818]; RPS11 (IntAct/BioGRID) [PMID 22939629, 25901680, 26344197, 29143818]; RPS12 (IntAct/BioGRID) [PMID 22939629, 26344197, 29143818]; RPS13 (IntAct/BioGRID) [PMID 22939629, 25901680, 26344197, 29143818]; RPS14 (IntAct/BioGRID) [PMID 25901680, 26344197, 28514442, 29143818]; RPS15 (IntAct) [PMID 25901680, 29143818]; RPS15A (IntAct/BioGRID) [PMID 22939629, 25901680, 26344197, 29143818]; RPS16 (IntAct/BioGRID) [PMID 22939629, 25901680, 26344197, 29143818, 35271311]; RPS17 (IntAct) [PMID 25901680, 29143818]; RPS18 (IntAct/BioGRID) [PMID 25901680, 26344197, 29143818]; RPS19 (IntAct/BioGRID) [PMID 22939629, 25901680, 26344197, 29143818]; RPS2 (IntAct/BioGRID) [PMID 22939629, 25901680, 26344197, 29143818]; RPS20 (IntAct/BioGRID) [PMID 22939629, 25901680, 26344197, 29143818]; RPS21 (IntAct/BioGRID) [PMID 22939629, 25901680, 29143818]; RPS23 (IntAct/BioGRID) [PMID 22939629, 25901680, 26344197, 29143818]; RPS24 (IntAct/BioGRID) [PMID 22939629, 25901680, 29143818].
RPL10A interacts with RPS25 (IntAct/BioGRID) [PMID 22939629, 25901680, 26344197, 29143818]; RPS26 (IntAct/BioGRID) [PMID 22939629, 25901680, 26344197, 29143818]; RPS27 (IntAct/BioGRID) [PMID 25901680, 26344197, 29143818]; RPS27A (IntAct/BioGRID) [PMID 22939629, 25901680, 29143818]; RPS27L (BioGRID) [PMID 22939629]; RPS28 (IntAct/BioGRID) [PMID 22939629, 25901680, 29143818]; RPS29 (IntAct) [PMID 25901680, 29143818]; RPS3 (IntAct/BioGRID) [PMID 22939629, 25901680, 26344197, 29143818]; RPS3A (IntAct/BioGRID) [PMID 22939629, 25901680, 26344197, 29143818, 30021884, 33961781]; RPS4X (IntAct/BioGRID) [PMID 22939629, 25901680, 26344197, 29143818]; RPS4Y1 (BioGRID) [PMID 33961781]; RPS5 (IntAct/BioGRID) [PMID 22939629, 25901680, 26344197, 29143818]; RPS6 (IntAct/BioGRID) [PMID 22939629, 25901680, 26344197, 29143818, 29568061]; RPS6KB2 (BioGRID) [PMID 30320934]; RPS7 (IntAct/BioGRID) [PMID 25901680, 26344197, 29143818]; RPS8 (IntAct/BioGRID) [PMID 22939629, 25901680, 26344197, 29143818, 35271311]; RPS9 (IntAct/BioGRID) [PMID 22939629, 25901680, 26344197, 29143818]; RPSA (IntAct/BioGRID) [PMID 22939629, 25901680, 26344197, 29143818]; RRBP1 (IntAct/BioGRID) [PMID 30021884]; RRP1B (IntAct/BioGRID) [PMID 19710015, 20926688, 33961781]; RRP8 (IntAct/BioGRID) [PMID 28514442, 33961781]; RRS1 (IntAct/BioGRID) [PMID 28514442]; RSBN1 (BioGRID) [PMID 33961781]; S100A10 (BioGRID) [PMID 22939629]; SART3 (IntAct/BioGRID) [PMID 28514442].
RPL10A interacts with SCN4A (IntAct/BioGRID) [PMID 30021884]; SEC61B (BioGRID) [PMID 35271311]; SERPINA5 (IntAct) [PMID 24388360]; SIRT6 (BioGRID) [PMID 34244565]; SIRT7 (BioGRID) [PMID 22586326]; SLC25A5 (BioGRID) [PMID 22939629]; SLC25A6 (BioGRID) [PMID 22939629]; SNCA (BioGRID) [PMID 36634849]; SNIP1 (BioGRID) [PMID 30404004]; SNRNP70 (BioGRID) [PMID 29802200]; SPATS2L (BioGRID) [PMID 33961781]; SPEN (IntAct/BioGRID) [PMID 30021884]; SPOP (BioGRID) [PMID 32905556]; SPRTN (BioGRID) [PMID 33567341]; SREK1 (BioGRID) [PMID 33961781]; SRP19 (BioGRID) [PMID 35271311]; SRP68 (BioGRID) [PMID 35271311]; SRP72 (BioGRID) [PMID 35271311]; SRP9 (BioGRID) [PMID 35271311]; SRPK2 (BioGRID) [PMID 33961781]; SRPRA (BioGRID) [PMID 21988832]; SRSF5 (BioGRID) [PMID 33961781]; SRSF6 (BioGRID) [PMID 33961781]; SSB (BioGRID) [PMID 35271311]; SSR3 (BioGRID) [PMID 26344197].
RPL10A interacts with STAU1 (BioGRID) [PMID 29395067, 30948266, 33961781]; STAU2 (BioGRID) [PMID 33961781]; STIP1 (BioGRID) [PMID 33239621]; SURF6 (BioGRID) [PMID 33961781]; TAF1B (BioGRID) [PMID 33961781]; TAF1C (BioGRID) [PMID 33961781]; TARDBP (BioGRID) [PMID 20020773]; TFCP2 (BioGRID) [PMID 31501420]; TFG (IntAct/BioGRID) [PMID 26496610]; TMPO (BioGRID) [PMID 28902428]; TNF (BioGRID) [PMID 27545878]; TNIP2 (BioGRID) [PMID 27609421]; TOP2A (BioGRID) [PMID 35271311]; TP53 (BioGRID) [PMID 23443559, 31152661]; TPT1 (BioGRID) [PMID 35271311]; TRAF4 (BioGRID) [PMID 35895752]; TRIM25 (BioGRID) [PMID 29117863]; TRIM31 (BioGRID) [PMID 34650049]; TRIM37 (BioGRID) [PMID 33194618]; TRIM63 (IntAct) [PMID 31391242]; TRIM67 (BioGRID) [PMID 36215168]; TRIP4 (BioGRID) [PMID 27684187]; TSPYL1 (BioGRID) [PMID 33961781]; TTF1 (BioGRID) [PMID 33961781]; TUBB4B (BioGRID) [PMID 26344197].
RPL10A interacts with TUBG1 (BioGRID) [PMID 23443559]; TUT7 (BioGRID) [PMID 33961781]; U2AF2 (IntAct/BioGRID) [PMID 28514442]; UBA52 (IntAct) [PMID 25901680, 29143818]; UBE2A (BioGRID) [PMID 28031328]; UBE2O (BioGRID) [PMID 36273042]; UBL4A (BioGRID) [PMID 23246001]; UCHL3 (BioGRID) [PMID 30559450]; UFL1 (BioGRID) [PMID 32807901]; URB1 (BioGRID) [PMID 26186194]; USP15 (BioGRID) [PMID 32671073, 33378683]; VCAM1 (IntAct/BioGRID) [PMID 19738201, 22623428]; VHL (BioGRID) [PMID 21942715]; VRK1 (BioGRID) [PMID 28927264]; VRK3 (BioGRID) [PMID 28927264]; WDR46 (BioGRID) [PMID 28514442]; WDR5 (BioGRID) [PMID 33022573]; WDR89 (IntAct/BioGRID) [PMID 26186194, 28514442, 33961781]; WSB2 (BioGRID) [PMID 37689310]; WWP1 (BioGRID) [PMID 35264565]; WWP2 (BioGRID) [PMID 31048545]; XPC (IntAct) [PMID 34591642]; XPO1 (BioGRID) [PMID 26673895]; XRN1 (BioGRID) [PMID 33961781]; YAP1 (BioGRID) [PMID 25796446, 31501420].
RPL10A interacts with YTHDC2 (BioGRID) [PMID 33961781]; YWHAQ (BioGRID) [PMID 15161933]; YWHAZ (IntAct) [PMID 15161933]; ZC3H18 (IntAct/BioGRID) [PMID 29298432]; ZC3H3 (IntAct/BioGRID) [PMID 26186194, 28514442, 33961781]; ZC3HAV1 (IntAct/BioGRID) [PMID 28514442, 33961781]; ZCCHC7 (IntAct/BioGRID) [PMID 26186194, 28514442, 33961781]; ZNF346 (BioGRID) [PMID 33961781]; ZNF48 (BioGRID) [PMID 33961781]; ZNF512 (BioGRID) [PMID 33961781]; ZNF524 (BioGRID) [PMID 33961781]; ZNF574 (BioGRID) [PMID 33961781]; ZNF668 (BioGRID) [PMID 33961781]; ZNF707 (IntAct/BioGRID) [PMID 26186194, 28514442]; ZNF746 (BioGRID) [PMID 25315684]; ZNF770 (BioGRID) [PMID 33961781]; ZNF800 (BioGRID) [PMID 33961781]; ZRANB1 (BioGRID) [PMID 35944360]; ZRSR2 (BioGRID) [PMID 26186194].
RPL10A is in a complex with ACTA2 (CORUM) [PMID 12777385]; ACTG2 (CORUM) [PMID 12777385]; BRIX1 (CORUM) [PMID 12777385]; CDK11B (CORUM) [PMID 11960984]; DDX21 (CORUM) [PMID 12777385]; DHX15 (CORUM) [PMID 11960984]; DHX9 (CORUM) [PMID 12777385]; DICER1 (CORUM) [PMID 17507929]; EBNA1BP2 (CORUM) [PMID 12777385]; EEF1A1 (CORUM) [PMID 12777385]; EEF2 (CORUM) [PMID 12777385]; EIF6 (CORUM) [PMID 17507929]; FAU (CORUM) [PMID 14681386]; FBL (CORUM) [PMID 12777385]; GAS8 (CORUM) [PMID 11960984]; GNL3 (CORUM) [PMID 12777385]; H1-10 (CORUM) [PMID 12777385]; H1-3 (CORUM) [PMID 12777385]; H2BC14 (CORUM) [PMID 12777385]; HNRNPA1 (CORUM) [PMID 12777385]; HNRNPM (CORUM) [PMID 12777385]; HNRNPU (CORUM) [PMID 12777385]; IGF2BP1 (CORUM) [PMID 12777385]; ILF2 (CORUM) [PMID 12777385]; ILF3 (CORUM) [PMID 12777385].
RPL10A is in a complex with LUC7L2 (CORUM) [PMID 12777385]; LYAR (CORUM) [PMID 12777385]; MND1 (CORUM) [PMID 11960984]; MOV10 (CORUM) [PMID 17507929]; MYBBP1A (CORUM) [PMID 12777385]; NAP1L1 (CORUM) [PMID 12777385]; NCL (CORUM) [PMID 12777385]; NOLC1 (CORUM) [PMID 12777385]; NOP56 (CORUM) [PMID 12777385]; NOP58 (CORUM) [PMID 12777385]; NPM1 (CORUM) [PMID 12777385]; PIN4 (CORUM) [PMID 11960984]; PWP1 (CORUM) [PMID 12777385]; RBM28 (CORUM) [PMID 11960984, 12777385]; RNA28S5 (IntAct) [PMID 14681455, 25901680, 26684695, 30075139, 34081545, 36517592]; RNA5-8S5 (IntAct) [PMID 14681455, 25901680, 26684695, 30075139, 34081545, 36517592]; RNA5S17 (IntAct) [PMID 14681455, 25901680, 26684695, 30075139, 34081545, 36517592]; RPL10 (IntAct/CORUM) [PMID 11960984, 12777385, 14681386, 14681455, 25901680, 26684695 and 3 more]; RPL10L (IntAct) [PMID 14681455, 25901680, 30075139]; RPL11 (IntAct/CORUM) [PMID 12777385, 14681386, 14681455, 17507929, 25901680, 26684695 and 3 more]; RPL12 (IntAct/CORUM) [PMID 12777385, 14681386, 14681455, 17507929, 25901680, 26684695 and 3 more]; RPL13 (IntAct/CORUM) [PMID 12777385, 14681386, 14681455, 17507929, 25901680, 26684695 and 3 more]; RPL13A (IntAct/CORUM) [PMID 12777385, 14681386, 14681455, 25901680, 26684695, 30075139 and 2 more]; RPL14 (IntAct/CORUM) [PMID 12777385, 14681386, 14681455, 17507929, 25901680, 26684695 and 3 more]; RPL15 (IntAct/CORUM) [PMID 12777385, 14681386, 14681455, 17507929, 25901680, 26684695 and 3 more].
RPL10A is in a complex with RPL17 (IntAct/CORUM) [PMID 12777385, 14681386, 14681455, 25901680, 26684695, 30075139 and 2 more]; RPL18 (IntAct/CORUM) [PMID 12777385, 14681386, 14681455, 25901680, 26684695, 30075139 and 2 more]; RPL18A (IntAct/CORUM) [PMID 12777385, 14681386, 14681455, 17507929, 25901680, 26684695 and 3 more]; RPL19 (IntAct/CORUM) [PMID 12777385, 14681386, 14681455, 17507929, 25901680, 26684695 and 3 more]; RPL21 (IntAct/CORUM) [PMID 12777385, 14681386, 14681455, 17507929, 25901680, 26684695 and 3 more]; RPL22 (CORUM) [PMID 12777385, 14681386]; RPL23 (IntAct/CORUM) [PMID 12777385, 14681386, 14681455, 25901680, 26684695, 30075139 and 2 more]; RPL23A (IntAct/CORUM) [PMID 12777385, 14681386, 14681455, 25901680, 26684695, 30075139 and 2 more]; RPL24 (IntAct/CORUM) [PMID 12777385, 14681386, 14681455, 25901680, 26684695, 30075139 and 2 more]; RPL26 (CORUM) [PMID 12777385, 14681386]; RPL27 (IntAct/CORUM) [PMID 12777385, 14681386, 14681455, 17507929, 25901680, 26684695 and 3 more]; RPL27A (IntAct/CORUM) [PMID 12777385, 14681386, 14681455, 25901680, 26684695, 30075139 and 2 more]; RPL28 (IntAct/CORUM) [PMID 12777385, 14681386, 14681455, 17507929, 25901680, 26684695 and 3 more]; RPL29 (IntAct/CORUM) [PMID 12777385, 14681386, 14681455, 25901680, 26684695, 30075139 and 2 more]; RPL3 (IntAct/CORUM) [PMID 12777385, 14681386, 14681455, 25901680, 30075139]; RPL30 (IntAct/CORUM) [PMID 12777385, 14681386, 14681455, 17507929, 25901680, 26684695 and 3 more]; RPL31 (IntAct/CORUM) [PMID 12777385, 14681386, 14681455, 25901680, 26684695, 30075139 and 2 more]; RPL32 (IntAct/CORUM) [PMID 12777385, 14681386, 14681455, 17507929, 25901680, 26684695 and 3 more]; RPL34 (IntAct/CORUM) [PMID 14681386, 14681455, 17507929, 25901680, 26684695, 30075139 and 2 more]; RPL35 (IntAct/CORUM) [PMID 12777385, 14681386, 14681455, 25901680, 26684695, 30075139 and 2 more]; RPL35A (IntAct/CORUM) [PMID 12777385, 14681386, 14681455, 17507929, 25901680, 26684695 and 3 more]; RPL36 (IntAct/CORUM) [PMID 12777385, 14681386, 14681455, 17507929, 25901680, 26684695 and 3 more]; RPL36A (IntAct/CORUM) [PMID 12777385, 14681386, 14681455, 25901680, 26684695, 30075139 and 2 more]; RPL37 (IntAct/CORUM) [PMID 14681386, 14681455, 25901680, 26684695, 30075139, 34081545 and 1 more]; RPL37A (IntAct/CORUM) [PMID 12777385, 14681386, 14681455, 17507929, 25901680, 26684695 and 3 more].
RPL10A is in a complex with RPL38 (IntAct/CORUM) [PMID 14681386, 14681455, 25901680, 26684695, 30075139, 34081545 and 1 more]; RPL39 (IntAct/CORUM) [PMID 12777385, 14681386, 14681455, 25901680, 26684695, 30075139 and 2 more]; RPL39L (IntAct) [PMID 14681455, 25901680, 30075139]; RPL3L (IntAct) [PMID 14681455, 25901680, 26684695, 30075139, 34081545, 36517592]; RPL4 (IntAct/CORUM) [PMID 12777385, 14681386, 14681455, 25901680, 26684695, 30075139 and 2 more]; RPL41 (IntAct/CORUM) [PMID 14681386, 14681455, 25901680, 26684695, 30075139, 34081545 and 1 more]; RPL5 (IntAct/CORUM) [PMID 12777385, 14681386, 14681455, 25901680, 26684695, 30075139 and 2 more]; RPL6 (IntAct/CORUM) [PMID 12777385, 14681386, 14681455, 25901680, 26684695, 30075139 and 2 more]; RPL7 (IntAct/CORUM) [PMID 12777385, 14681386, 14681455, 17507929, 25901680, 26684695 and 3 more]; RPL7A (IntAct/CORUM) [PMID 12777385, 14681386, 14681455, 17507929, 25901680, 26684695 and 3 more]; RPL8 (IntAct/CORUM) [PMID 12777385, 14681386, 14681455, 25901680, 26684695, 30075139 and 2 more]; RPL9 (IntAct/CORUM) [PMID 12777385, 14681386, 14681455, 25901680, 26684695, 30075139 and 2 more]; RPL9P7 (IntAct/CORUM) [PMID 12777385, 14681386, 14681455, 25901680, 26684695, 30075139 and 2 more]; RPL9P8 (IntAct/CORUM) [PMID 12777385, 14681386, 14681455, 25901680, 26684695, 30075139 and 2 more]; RPLP0 (IntAct/CORUM) [PMID 12777385, 14681386, 14681455, 25901680, 26684695, 30075139 and 2 more]; RPLP1 (IntAct/CORUM) [PMID 12777385, 14681386, 14681455, 17507929, 25901680, 26684695 and 3 more]; RPLP2 (IntAct/CORUM) [PMID 12777385, 14681386, 14681455, 17507929, 25901680, 26684695 and 3 more]; RPS10 (CORUM) [PMID 14681386]; RPS11 (CORUM) [PMID 12777385, 14681386]; RPS12 (CORUM) [PMID 12777385, 14681386]; RPS13 (CORUM) [PMID 12777385, 14681386]; RPS14 (CORUM) [PMID 12777385, 14681386]; RPS15 (CORUM) [PMID 12777385, 14681386]; RPS15A (CORUM) [PMID 12777385, 14681386]; RPS16 (CORUM) [PMID 12777385, 14681386].
RPL10A is in a complex with RPS17 (CORUM) [PMID 12777385, 14681386]; RPS18 (CORUM) [PMID 12777385, 14681386]; RPS19 (CORUM) [PMID 14681386]; RPS2 (CORUM) [PMID 12777385, 14681386]; RPS20 (CORUM) [PMID 14681386]; RPS21 (CORUM) [PMID 14681386]; RPS23 (CORUM) [PMID 12777385, 14681386]; RPS24 (CORUM) [PMID 12777385, 14681386]; RPS25 (CORUM) [PMID 14681386]; RPS26 (CORUM) [PMID 14681386]; RPS27 (CORUM) [PMID 14681386]; RPS27A (CORUM) [PMID 14681386]; RPS28 (CORUM) [PMID 14681386]; RPS29 (CORUM) [PMID 12777385, 14681386]; RPS3 (CORUM) [PMID 14681386]; RPS3A (CORUM) [PMID 12777385, 14681386]; RPS4X (CORUM) [PMID 14681386]; RPS4Y1 (CORUM) [PMID 14681386]; RPS5 (CORUM) [PMID 14681386]; RPS6 (CORUM) [PMID 12777385, 14681386]; RPS7 (CORUM) [PMID 12777385, 14681386]; RPS8 (CORUM) [PMID 12777385, 14681386]; RPS9 (CORUM) [PMID 11960984, 12777385, 14681386]; RPSA (CORUM) [PMID 14681386]; RSL1D1 (CORUM) [PMID 11960984, 12777385].
RPL10A is in a complex with RSL24D1 (CORUM) [PMID 17507929]; SCYL2 (CORUM) [PMID 12777385]; SLC25A5 (CORUM) [PMID 12777385]; SNU13 (CORUM) [PMID 12777385]; SRP14 (CORUM) [PMID 12777385]; SRPK1 (CORUM) [PMID 12777385]; TCOF1 (CORUM) [PMID 12777385]; TOP1 (CORUM) [PMID 12777385]; TPX2 (CORUM) [PMID 11960984]; TUBA1A (CORUM) [PMID 12777385]; TUBA1B (CORUM) [PMID 11960984]; TUBB1 (CORUM) [PMID 12777385]; TUFM (CORUM) [PMID 12777385]; U2AF1 (CORUM) [PMID 12777385]; U2AF2 (CORUM) [PMID 12777385]; UBA52 (IntAct/CORUM) [PMID 14681386, 14681455, 25901680, 26684695, 30075139, 34081545 and 1 more]; YBX1 (CORUM) [PMID 12777385].